Compound: NSC-26745
Species: Homo sapiens
Database: Probes & Drugs

Targets (31):
- ADORA1 (adenosine A1 receptor): biochemical pActivity 5.66
- ADORA2A (adenosine A2a receptor): biochemical pActivity 5.21
- ALDH1A1 (aldehyde dehydrogenase 1 family member A1): biochemical pActivity 4.4
- ALOX15 (arachidonate 15-lipoxygenase): biochemical pActivity 4.7
- AR (androgen receptor): cellular pActivity 6.3
- CYP1A1 (cytochrome P450 family 1 subfamily A member 1): biochemical pActivity 5.39
- CYP1A2 (cytochrome P450 family 1 subfamily A member 2): biochemical pActivity 6.51
- CYP1B1 (cytochrome P450 family 1 subfamily B member 1): biochemical pActivity 6.68
- CYP3A4 (cytochrome P450 family 3 subfamily A member 4): biochemical pActivity 4.95
- FTO (FTO alpha-ketoglutarate dependent dioxygenase): biochemical pActivity 4.72
- GABRA1 (gamma-aminobutyric acid type A receptor subunit alpha1): biochemical pActivity 5.72
- GABRA2 (gamma-aminobutyric acid type A receptor subunit alpha2): biochemical pActivity 5.72
- GABRA3 (gamma-aminobutyric acid type A receptor subunit alpha3): biochemical pActivity 5.72
- GABRA4 (gamma-aminobutyric acid type A receptor subunit alpha4): biochemical pActivity 5.72
- GABRA5 (gamma-aminobutyric acid type A receptor subunit alpha5): biochemical pActivity 5.72
- GABRA6 (gamma-aminobutyric acid type A receptor subunit alpha6): biochemical pActivity 5.72
- GABRB1 (gamma-aminobutyric acid type A receptor subunit beta1): biochemical pActivity 5.72
- GABRB2 (gamma-aminobutyric acid type A receptor subunit beta2): biochemical pActivity 5.72
- GABRB3 (gamma-aminobutyric acid type A receptor subunit beta3): biochemical pActivity 5.72
- GABRD (gamma-aminobutyric acid type A receptor subunit delta): biochemical pActivity 5.72
- GABRE (gamma-aminobutyric acid type A receptor subunit epsilon): biochemical pActivity 5.72
- GABRG1 (gamma-aminobutyric acid type A receptor subunit gamma1): biochemical pActivity 5.72
- GABRG2 (gamma-aminobutyric acid type A receptor subunit gamma2): biochemical pActivity 5.72
- GABRG3 (gamma-aminobutyric acid type A receptor subunit gamma3): biochemical pActivity 5.72
- GABRP (gamma-aminobutyric acid type A receptor subunit pi): biochemical pActivity 5.72
- GABRQ (gamma-aminobutyric acid type A receptor subunit theta): biochemical pActivity 5.72
- KMT2A (lysine methyltransferase 2A): biochemical pActivity 4.4
- MAPT (microtubule associated protein tau): biochemical pActivity 4.8
- MEN1 (menin 1): biochemical pActivity 4.4
- PKM (pyruvate kinase M1/2): biochemical pActivity 5.66
- SMN1 (survival of motor neuron 1, telomeric): biochemical pActivity 4.5
